PMC7351732 F3
Homo sapiens, Enrichr library PFOCR Pathways 2023

Study: PMC7351732
Set type: genes read from a pathway figure of a published paper
Resource: https://pfocr.wikipathways.org/

Genes (11):
SLC43A1, HMGCR, FASN, SLC1A5, SLC7A5, BCAT1, KMO, KYNU, ACLY, CIT, AFMID
